Organism: Homo sapiens
Source: Probes & Drugs

Targets (4):
- F13A1 (coagulation factor XIII A chain): covalent; biochemical pActivity 5.92
- TGM1 (transglutaminase 1): biochemical pActivity 4.82
- TGM2 (transglutaminase 2): biochemical pActivity 6.42
- TGM3 (transglutaminase 3): covalent

Compound: PD139701
